# ZNF789 (zinc finger protein 789)

Organism: Homo sapiens
Source: ChEA3 tissue library, other lower GI
Content: genes co-expressed with the factor in samples of this tissue

Co-expressed genes (300):
RCOR3, ZNF33A, ZNF655, MARCHF6, YTHDC2, MBTD1, PAXBP1, DMTF1, PRPF39, PAN3, MYSM1, CEP95, ZNF207, DDHD2, SF3B1, UBA5, C2CD5, CH17-258A22.4, ZNF700, SNX14, DDX17, FAR1, MFN1, CMTR2, THOC1,
FASTKD1, ZC3H11A, CD46, ZNF326, FNBP1L, CREBZF, NKTR, ZFP62, OTUD3, PPM1A, MFSD8, ZSCAN29, FAM111A, NHLRC2, TIA1, NPEPPS, N4BP2L2, NAPEPLD, TMEM181, ZNF224, SLC35A1, CHUK, ZDHHC21, PUM2, PPP4R3A,
MARCHF7, HP1BP3, ZNF33B, ZNF24, CPSF6, OGT, SPAG9, TMEM65, AGL, RBM26, INTS6L, TENT2, IREB2, HERC2P9, FBXO3, SFPQ, RABGGTB, PPP4R3B, RBAK, IQCB1, TRAPPC13, MTX3, PDCD6IP, VPS36, DLG1,
SACM1L, ELMOD2, ZNF248, PLPP6, VPS54, PKN2, FAM76B, SOS1, ZNF12, ORC2, DDX3X, ZNF75D, SLC25A40, TAS2R20, SRSF10, CLK4, STXBP3, LEMD3, SMAD4, ZBTB26, GPBP1, SLC35A5, PHF10, UBA6, FBXO11,
SLC25A36, TAS2R6P, TAS2R5, XPO1, RAB14, ABCA11P, SMC6, ZNF182, CNOT6, RGPD6, FMR1, ZMYM6, ZMYM2, AP1G1, NRBF2P5, TTC14, TASOR, ZNF664, BCLAF1, CASD1, ZKSCAN1, TRAPPC8, TRMT13, SENP6, CBR4,
BRWD3, RCHY1, PRDM10, ZNG1A, MAP3K2, TIAL1, GMCL1, PCF11, SUPT7L, MICU2, DHX15, ZNF514, TARBP1, PCMTD2, ODR4, NAA30, ZDHHC17, WSB1, ZNF780B, DCUN1D1, TMEM168, DCAF17, PCMTD1, DNA2, USP33,
POLI, RNF138, HNRNPU, NUP58, CEP43, SRSF6, ZC3H7A, SLC25A46, NHLRC3, LRRC40, ITCH, MIS12, CCNJ, GPCPD1, DYNC1LI2, IGIP, CPOX, NUP54, MON2, ZBTB1, ETNK1, LIG4, RBM45, SCFD1, AC005517.3,
DCAF16, ORMDL1, ZNF823, CAPN7, WWP1, ZNF37BP, AGPS, MIER3, PRMT3, GABPA, TMX3, TCAIM, OGA, INSIG2, PPP4R1L, FBXL3, ZNF107, TAS2R14, G3BP1, BRAF, NUFIP2, YES1, RANBP6, ATG5, TIGD7,
ZNF84, NAA25, SRSF1, TRAPPC6B, FAN1, NUDT12, FUBP1, TTC13, GEN1, FHIP2A, NUP50, FAM8A1, PTAR1, TWF1, LTN1, UBE4A, RP11-192M23.1, AACSP1, ZNF195, INTS2, GOLGA8N, ZNF721, ZNF41, GUF1, LAMTOR3,
TRIM33, CEPT1, ZNF654, SLC30A9, ZNF441, PTBP3, ALG10B, UBA3, TOP2B, PPP2R2A, WDR11, PTCD3, MATR3, BTBD1, ZDHHC6, SIRT1, TMEM184C, MASP2, BIRC2, SHLD2, MAP4K3, DNAJB14, EFCAB7, KANSL1L, CGGBP1,
KTN1, UBE3A, ABHD13, FBXW2, ZNF770, BNIP2, ZNRF2, USPL1, PDIK1L, KHDC4, CCNT2, YOD1, ZNF146, UBXN4, RPRD1A, MTFR1, TUBE1, SPAST, ZNF443, PRKAA1, DCUN1D4, ZNF117, IPO8, PAPOLA, IFT80,
SP3, EXOC8, RELCH, MSANTD2, CLK1, FSD1L, KDM7A, CCNC, MED23, STT3B, RNFT1, ZBTB33, TBC1D12, HS2ST1, ABCD3, CERT1, ZBTB11, RASA1, FEM1C, DPP8, BIVM, SMARCAD1, PPIP5K2, STAM2, MTMR7
